Organism: Homo sapiens
Source: Harmonizome dataset Pathway Commons Protein-Protein Interactions
Set type: interacting protein
Association: protein-protein associations from low-throughput or high-throughput protein-protein interaction data
Measurement: association by data aggregation

Genes (4):
RB1, UBC, E2F1, RNF167

Set: SLC22A18
solute carrier family 22, member 18. This gene is one of several tumor-suppressing subtransferable fragments located in the imprinted gene domain of 11p15.5, an important tumor-suppressor gene region. Alterations in this region have been associated with the Beckwith-Wiedemann syndrome, Wilms tumor, rhabdomyosarcoma, adrenocortical carcinoma, and lung, ovarian, and breast cancer. This gene is imprinted, with preferential expression from the maternal allele. Mutations in this gene have been found in Wilms' tumor and lung cancer. This protein may act as a transporter of organic cations, and have a role in the transport of chloroquine and quinidine-related compounds in kidney. Two alternatively spliced transcript variants encoding the same protein have been described. [provided by RefSeq, Oct 2010] (NCBI Entrez Gene Database, 5002)
Link: http://www.ncbi.nlm.nih.gov/gene/5002
